Set: leak channel activity
Species: Homo sapiens
Database: Harmonizome dataset GO Molecular Function Annotations 2023
Description: Enables the transport of a solute across a membrane via a narrow pore channel that is open even in an unstimulated or 'resting' state. (Gene Ontology, GO_0022840)
Link: http://amigo.geneontology.org/amigo/term/GO:0022840
Set type: molecular function
Association: gene-molecular function associations from curated gene annotations
Measurement: association by literature curation

Genes (19):
- NALCN (sodium leak channel, non-selective)
- KCNK5 (potassium two pore domain channel subfamily K member 5)
- KCNK15 (potassium two pore domain channel subfamily K member 15)
- TMEM175 (transmembrane protein 175)
- KCNK18 (potassium two pore domain channel subfamily K member 18)
- KCNK12 (potassium two pore domain channel subfamily K member 12)
- KCNK1 (potassium two pore domain channel subfamily K member 1)
- KCNK17 (potassium two pore domain channel subfamily K member 17)
- KCNK9 (potassium two pore domain channel subfamily K member 9)
- KCNK4 (potassium two pore domain channel subfamily K member 4)
- KCNK10 (potassium two pore domain channel subfamily K member 10)
- KCNK7 (potassium two pore domain channel subfamily K member 7)
- KCNK13 (potassium two pore domain channel subfamily K member 13)
- KCNK16 (potassium two pore domain channel subfamily K member 16)
- KCNK3 (potassium two pore domain channel subfamily K member 3)
- KCNK2 (potassium two pore domain channel subfamily K member 2)
- KCNK6 (potassium two pore domain channel subfamily K member 6)
- RHAG (Rh associated glycoprotein)
- PANX1 (pannexin 1)
